Gene set: hsa-miR-2467-3p
Species: Homo sapiens
Database: Harmonizome dataset TargetScan Predicted Nonconserved microRNA Targets
Link: http://www.targetscan.org/cgi-bin/targetscan/vert_70/targetscan.cgi?mirg=hsa-miR-2467-3p
Set type: microRNA
Association: target gene-microRNA associations predicted using nonconserved miRNA seed sequences
Measurement: association by computational motif search

Genes (739):
TOMM7, ARL17A, SREK1, ADH6, AEBP2, HEY2, CCDC22, HBS1L, WDR19, SSX4B, TNFSF18, LURAP1L, SSX1, SSX2B, GSPT2, PRPH, DTNA, SSX4, ZSCAN26, SLC22A1, NALF1, SENP8, SSX5, SSX2, CD1D,
SSX3, PTPRE, AGTR1, FABP3, MPDU1, NRCAM, SULT2A1, RHOXF1, NOL8, PTAR1, OSBPL3, MAPKAP1, HYI, DHRSX, GTF3C4, GPATCH2, VEGFB, CCDC80, EID2, ZNF483, GABRA1, TREH, ZNF324, PCSK4, TMEM123,
ZBTB8B, MTHFD2, TWIST1, DPPA4, TIMM17A, OTUD7B, AR, ODAM, CYS1, STARD8, NMUR1, ZNF263, MED20, ANKRD13A, BTN2A1, GALNT1, ISLR, SOD2, BTBD18, BTRC, TTC4, SYT13, ZFYVE28, MMP28, ST3GAL1,
IGSF22, NNT, HAS1, PHF19, VWF, ARHGAP30, CHST15, CEP72, C22orf23, PAK1, BUD23, PKMYT1, KRTAP3-1, RUSC1, SELENON, PODNL1, CD2, ORC5, CDC42EP1, CASP9, ADCY2, MFAP3, SCLY, LAMC2, TSPAN17,
ALG1, FRMD6, DMTN, CEP350, FRMD1, ELSPBP1, NRSN2, GIT1, GZF1, PEX5, TIPE3, PLXNC1, ZNF254, HLCS, LRRC75A, PSMD1, AGPAT4, SLC25A42, RRM2B, CHST4, HTRA4, RGPD4, MADD, CTSD, ALS2CL,
ACOT13, ENGASE, WASHC2A, LRIT2, CAMTA1, RALY, SSX7, STRADA, GCC2, PADI4, YAF2, CUBN, CILP, ADAMTSL5, WASHC2C, RAB20, ATP1B2, TRIM9, MLF2, SEMA5B, MAP7D1, IL12RB2, IFT57, PIGL, GLRX5,
SGSM1, OTX2, JAGN1, RAB15, DDX51, MSRB3, RBM34, PPY, CD81, ANXA8L1, VSIG10L, ANXA8, SLC34A1, PPP2R5A, HHIPL1, CDX1, JADE1, SLC35B2, MRPL11, RNF122, NCBP3, IL6R, FASTKD4, USP51, RNF187,
ADAM11, CPSF6, AEN, FUOM, HIP1R, DYNAP, HEXIM1, WASF3, GOSR2, EXT2, DLST, SRXN1, PTGFR, RUNX1, DCDC1, LZTS3, GATA4, FLT4, MFHAS1, CDCA8, TPRN, ZNF865, POLE4, ST7, CCL19,
NR1H2, SLC41A3, LAIR1, ANG, CBX2, ATPAF2, MAP3K11, AK1, AIFM2, TENT4A, TOLLIP, MICALL1, OSGIN2, TEC, TCHH, LYNX1, PCDH1, NPR2, CLEC2L, HOXB8, POGLUT3, ZNF436, FBXL8, CORO6, EIF1,
RHOA, CRK, USP13, THAP4, ASPRV1, NKPD1, TNNI1, METTL16, TEAD2, KLK3, UBL4A, ABI3, CYP1A1, RALBP1, UBQLNL, GRB10, CLXN, HDAC5, FAM193A, FEZF1, SOWAHA, SELENOK, SIDT1, FAM168B, COMMD9,
SLCO1A2, P2RX5, IP6K2, SLC25A29, SLC39A8, CCDC179, UNC45B, SLC25A22, FRAS1, ATP8A1, PGAP6, ICA1L, ARHGEF10, GSDME, MVK, SPPL3, GON4L, H6PD, DVL3, GRM2, PLEC, IL1RN, KNCN, CDADC1, DAPK3,
TNFAIP2, HEYL, CCL25, RALGPS2, C6orf47, PKP1, ASPNAT, ENOSF1, ARHGEF6, FKBP8, SUN1, IFT27, GPR137B, SH2D3C, LAT2, SART1, TMEM105, GSR, SC5D, HGS, RHBDF2, TTC7A, PDXK, FCRLB, TBCD,
CDK20, UQCRC1, WHRN, CXCL5, PCGF5, ENPP4, S100A7A, WDR93, EFNB2, TEX22, CLN6, TMIE, PCBP4, NAA40, WDFY2, SLC16A1, CYP2S1, FRMD8, STAM, ATN1, CUX2, KLF17, FES, HCP5, NEK9,
SYNGR3, ASB10, NSMF, RFX2, GPX8, PAX8, TRIM11, SUSD4, BDH1, NKAIN2, ST8SIA3, GPATCH8, FAM13C, FXYD5, AHR, SYVN1, KCNK2, WHR1, SLC26A7, IQSEC3, GAN, CXCL9, DEFB106B, KRT72, OCSTAMP,
NFATC4, ASB5, MVB12B, UQCC6, ELMO1, RNF4, RPTN, GATA3, ARRDC4, MTUS2, CYB561D1, SUPT4H1, ZNF445, DEFB106A, PFDN1, FANCA, GSTM2, GNG7, RAG1, GPATCH2L, MARCKS, TMEM132E, ZIC5, HPS4, E2F2,
RS1, FAM3A, UGT3A1, PTPRU, NAP1L4, MARCHF8, TRIM29, PISD, PATE1, KCNJ14, PAK6, RASGEF1A, CPNE7, FAM219B, CCDC85C, DCN, NSD2, MBP, KRT81, CXCL13, MAPK1, CYP4V2, SLC12A7, PPIL2, COMT,
PGS1, WDR4, AKNA, HROB, TAL2, ZFP28, PSMD13, DCUN1D2, RIMKLB, LDB3, MED14, IQCC, NR5A1, DNAJC28, PLAAT5, GOLPH3L, LRPAP1, PCLO, ZNF587, ZNF850, SLC9A8, DKK2, GDAP2, CAMK1G, HRH3,
GPR17, MPIG6B, RDX, VAPB, MXD4, LIMK1, ZNF816-ZNF321P, MAPK8IP3, UBR3, POLR2F, ANKRD33, FCF1, ALPK1, CEP57L1, PNMA8A, TLDC2, GSTT1, ADISSP, BMS1, ERG28, AKR1C2, MS4A7, MAOA, HACE1, AP4S1,
LRRC1, B4GALNT1, CACNB4, SDF4, GLYR1, CDC42BPA, MACC1, WNT7B, KIAA1755, ATP2A3, OPCML, STARD7, ARF1, SFTPA2, ZIK1, CAPN10, SELP, SLC25A11, ZNF526, DAD1, CFTR, HEATR1, RUNX3, GOT2, SAPCD1,
EHBP1, RBBP5, USP40, DPY19L4, SH2D7, KCNN4, FCN3, SH2D4A, JAM3, CHP1, ZNF830, PKDREJ, POLR3G, DCTD, ATP7B, AQP1, SEMA7A, TRABD2B, ELL3, SLC3A2, PPDPFL, SHOC2, ALDH3B2, ORMDL3, EPHA10,
GRIN1, TXNDC17, ALKBH1, BCL7A, GALNT9, TRIM22, WDR6, TCP10L, TTYH3, LRRC20, PRUNE1, ARFGEF1, IHH, USP22, PBLD, ADGRF1, MAP4K1, SNX11, HOXC11, KLF12, CFAP97, BAGE5, BAGE4, SLC25A23, ZNF737,
SLC35D1, PIGM, TMEM201, HMHB1, CTBP2, TMEM50A, RPP25L, RBM41, STIMATE, SFRP5, MSR1, TMEM37, GCSAM, RCE1, OVOL1, PRPH2, UBA6, CASS4, RTKN, GRB7, ATP6V0A2, VILL, TEK, PRKCD, NCOA2,
NOL4L, COL23A1, DUOX1, SCUBE2, ECHS1, DR1, UPK3B, LARP4B, ENTREP1, FBXL7, DNAH11, GYPE, ZBTB42, USP20, CYP4F11, FAM167B, MTHFR, PPP1R11, MRPL22, BOC, ODF4, CLDN11, POF1B, CDHR1, C1QTNF2,
DEPDC5, TMT1B, KRT79, WNT3A, FMO4, STC1, AARS2, SYN2, SLC38A7, PMF1, VASH1, TNR, KIAA0513, SLC12A8, CDYL, CHAC1, EFHD1, WFDC8, CDC42, KRT77, PAX7, ASB7, BICDL1, ITGB8, PHF2,
FN3KRP, KRTAP11-1, TNFAIP3, PINK1, PDLIM1, PDLIM4, ARSA, PDE4A, CNTNAP3, CNTNAP3B, APBB1, KCTD20, ATG5, LOC100130451, FAM174B, EYA1, ADAM30, POC1A, GDI1, RIC1, USH1C, CILK1, CD5, BLOC1S5, TCEAL6,
ATXN7L3B, SERTM1, URGCP, TTC3, STX17, ASF1B, GRM4, BCL2L11, IDH3A, B4GALT1, ADCK2, QPRT, PIGR, BSDC1, GRAMD4, BAGE2, NLRP12, MFRP, ZNF84, PBOV1, SOX8, SHFL, TNFSF15, COL4A5, ZNF276,
FLJ45513, FOXM1, VPS33B, PRG2, KRT6A, BAGE3, NUBPL, ZSCAN31, CDV3, KLHDC7B, RPS6KC1, CACFD1, MYD88, KCNC4, SHOX, CA12, PRKCA, SYT1, UTP23, FKBP15, KNG1, JMJD6, KIF13A, TMEM18, ASXL1,
CDC7, RBM38, PLEKHA2, SLC1A1, EEA1, ARHGEF11, APCDD1L, SLC25A32, ABTB2, PACSIN3, C1QTNF5, CYTH4, GPC2, NLGN4Y, POU4F1, PTCH2, HOXB13, SND1, SOD3, SLC18A1, PACS1, LRRC8E, LCE1E, PLXNA3, HPGD,
EEF1AKMT3, TMEM144, CALHM5, AKAP7, STAG2, PRKAA1, COQ7, SNX6, SFXN5, MYEF2, VAMP1, RTN3, PRLR, KCNE4, SCMH1, CX3CL1, VIPR1, HNRNPH3, KLHL21, KCNK9, PRDM9, SPOP, DNAJC11, FAM163A, KLF3,
ATP2B3, RPS20, SLC25A18, BAG1, UBTD2, RFC3, TPK1, RAB8B, OAS2, KRT10-AS1, CARD6, STMND1, WDFY1, MFSD8
